PMC2939656 F4
Homo sapiens, Enrichr library PFOCR Pathways 2023

Study: PMC2939656
Set type: genes read from a pathway figure of a published paper
Resource: https://pfocr.wikipathways.org/

Genes (34):
- THBD (thrombomodulin)
- F8 (coagulation factor VIII)
- PLG (plasminogen)
- PLAUR (plasminogen activator, urokinase receptor)
- TCN1 (transcobalamin 1)
- CD59 (CD59 molecule (CD59 blood group))
- C4A (complement C4A (Chido/Rodgers blood group))
- CR1 (complement C3b/C4b receptor 1 (Knops blood group))
- F5 (coagulation factor V)
- C7 (complement C7)
- C6 (complement C6)
- C9 (complement C9)
- F9 (coagulation factor IX)
- F12 (coagulation factor XII)
- F2R (coagulation factor II thrombin receptor)
- C4B (complement C4B (Chido/Rodgers blood group))
- F2 (coagulation factor II, thrombin)
- PLAT (plasminogen activator, tissue type)
- F10 (coagulation factor X)
- C5 (complement C5)
- CPB2 (carboxypeptidase B2)
- CD59B
- A2M (alpha-2-macroglobulin)
- F3 (coagulation factor III, tissue factor)
- F11 (coagulation factor XI)
- VWF (von Willebrand factor)
- F7 (coagulation factor VII)
- PROC (protein C, inactivator of coagulation factors Va and VIIIa)
- KLKB1 (kallikrein B1)
- PLAU (plasminogen activator, urokinase)
- C2 (complement C2)
- CR2 (complement C3d receptor 2)
- C3 (complement C3)
- PROS1 (protein S)
